Organism: Rattus norvegicus
Source: Rat Genome Database disease ontology annotations
Evidence codes: ISO sequence orthology; ISS sequence or structural similarity

Genes annotated directly (34):
- Igsf1 (immunoglobulin superfamily, member 1): ISO from ClinVar PMID:25741868
- Wdr11 (WD repeat domain 11): ISO from ClinVar PMID:25741868
- Lhb (luteinizing hormone subunit beta): ISO from ClinVar PMID:28492532
- Alk (ALK receptor tyrosine kinase): ISS from MouseDO
- Polr3b (RNA polymerase III subunit B): ISO from ClinVar PMID:22036172
- Pnpla6 (patatin like domain 6, lysophospholipase): ISO from ClinVar PMID:25033069
- Hs6st1 (heparan sulfate 6-O-sulfotransferase 1): ISO from ClinVar PMID:21700882
- Tacr3 (tachykinin receptor 3): ISO from ClinVar PMID:20194706
- Sox11 (SRY-box transcription factor 11): ISO from ClinVar PMID:25741868
- Prokr2 (prokineticin receptor 2): ISO from ClinVar PMID:16537498
- Fgfr1 (Fibroblast growth factor receptor 1): ISO from ClinVar PMID:11297579
- Plxna3 (plexin A3): ISO from ClinVar PMID:25741868
- Lgr4 (leucine-rich repeat-containing G protein-coupled receptor 4): ISO from ClinVar PMID:25741868
- Foxa2 (forkhead box A2): ISO from ClinVar PMID:25741868
- Axl (Axl receptor tyrosine kinase): ISO from ClinVar PMID:25741868
- Pou6f2 (POU class 6 homeobox 2): ISO from ClinVar PMID:25741868
- Il17rd (interleukin 17 receptor D): ISO from ClinVar PMID:25741868
- Gnrh1 (gonadotropin releasing hormone 1): ISO from ClinVar PMID:19567835
- Kiss1r (KISS1 receptor): ISO from ClinVar PMID:25741868
- Sin3a (SIN3 transcription regulator family member A): ISO from ClinVar PMID:25741868
- Nr5a1 (nuclear receptor subfamily 5, group A, member 1): ISS from MouseDO
- Tac3 (tachykinin precursor 3): ISO from ClinVar PMID:16199547
- Wfdc17 (WAP four-disulfide core domain 17): ISO from ClinVar PMID:11297579
- Emx2 (empty spiracles homeobox 2): ISO from ClinVar PMID:25741868
- Gnrhr (gonadotropin releasing hormone receptor): ISO from ClinVar PMID:10999776
- Sema3f (semaphorin 3F): ISO from ClinVar PMID:25741868
- Spry4 (sprouty RTK signaling antagonist 4): ISO from ClinVar PMID:25741868
- Nhlh2 (nescient helix loop helix 2): ISO from ClinVar PMID:25741868
- Chd7 (chromodomain helicase DNA binding protein 7): ISO from ClinVar PMID:25741868
- Prok2 (prokineticin 2): ISO from ClinVar PMID:17054399
- Fgf8 (fibroblast growth factor 8): ISO from ClinVar PMID:25741868
- Klb (klotho beta): ISO from ClinVar PMID:28492532
- Otud4 (OTU deubiquitinase 4): ISO from ClinVar PMID:25741868
- Gli2 (GLI family zinc finger 2): ISO from ClinVar PMID:25741868

Genes annotated directly: ISO from ClinVar (4):
- Bbip1 (BBSome interacting protein 1)
- Ccdc141 (coiled-coil domain containing 141)
- Lepr (leptin receptor)
- Nlgn3 (neuroligin 3)

Further genes annotated to more specific terms (17):
- Arhgap35 (Rho GTPase activating protein 35)
- Cpe (carboxypeptidase E)
- Dusp6 (dual specificity phosphatase 6)
- Fezf1 (Fez family zinc finger 1)
- Fgf17 (fibroblast growth factor 17)
- Flrt3 (fibronectin leucine rich transmembrane protein 3)
- Fshb (follicle stimulating hormone subunit beta)
- Kiss1 (KiSS-1 metastasis-suppressor)
- Man2c1 (mannosidase, alpha, class 2C, member 1)
- Ndnf (neuron-derived neurotrophic factor)
- Nsmf (NMDA receptor synaptonuclear signaling and neuronal migration factor)
- Rnf216 (ring finger protein 216)
- Sema3a (semaphorin 3A)
- Sema3e (semaphorin 3E)
- Sox10 (SRY-box transcription factor 10)
- Sra1 (steroid receptor RNA activator 1)
- Tcf12 (transcription factor 12)

Disease: hypogonadotropic hypogonadism
A hypogonadism characterized by a impaired signalling by gonadotrpin relasing hormone.
Identifier: DOID:0090070
Synonyms: CONGENITAL HYPOGONADOTROPIC HYPOGONADISM; congenital idiopathic hypogonadotropic hypogonadism; hypogonadotropic hypogonadism with or without anosmia; hypogonadotropism; isolated congenital gonadotropin deficiency
Parent terms: is a hypogonadism
Child terms with annotated genes: hypogonadotropic hypogonadism 11 with or without anosmia (3); hypogonadotropic hypogonadism 12 with or without anosmia (2); hypogonadotropic hypogonadism 13 with or without anosmia (1); hypogonadotropic hypogonadism 8 with or without anosmia (1); hypogonadotropic hypogonadism 15 with or without anosmia (1); hypogonadotropic hypogonadism 18 with or without anosmia (1); hypogonadotropic hypogonadism 7 with or without anosmia (28); hypogonadotropic hypogonadism 17 with or without anosmia (1); hypogonadotropic hypogonadism 16 with or without anosmia (1); hypogonadotropic hypogonadism 22 with or without anosmia (1); hypogonadotropic hypogonadism 20 with or without anosmia (1); hypogonadotropic hypogonadism 2 with or without anosmia (2); hypogonadotropic hypogonadism 5 with or without anosmia (2); hypogonadotropic hypogonadism 9 with or without anosmia (1); hypogonadotropic hypogonadism 6 with or without anosmia (1); hypogonadotropic hypogonadism 14 with or without anosmia (1); hypogonadotropic hypogonadism 24 without anosmia (1); hypogonadotropic hypogonadism 10 with or without anosmia (1); hypogonadotropic hypogonadism 19 with or without anosmia (1); hypogonadotropic hypogonadism 23 with or without anosmia (1); hypogonadotropic hypogonadism 21 with or without anosmia (1); Gordon Holmes syndrome (2); Kallmann syndrome (12); Hypogonadotropic Hypogonadism 25 with Anosmia (1); BDV Syndrome (1); Hypogonadotropic Hypogonadism 26 with or without Anosmia (1); Hypogonadotropic Hypogonadism 27 without Anosmia (2)
